Organism: Homo sapiens
Source: Gene Ontology annotations
Aspect: biological process
Evidence codes: IEA electronic annotation; ISS sequence or structural similarity

Genes annotated directly (1):
- MACROH2A1 (macroH2A.1 histone): involved in, ISS (part of regulation of oxidative phosphorylation); ISS; IEA

Further genes annotated to more specific terms (1):
ACMSD

GO term: regulation of NAD metabolic process
Any process that modulates the frequency, rate or extent of NAD metabolic process.
Identifier: GO:1902688
Synonyms: regulation of NAD (oxidized) metabolic process; regulation of NAD (oxidized) metabolism; regulation of NAD metabolism; regulation of nicotinamide adenine dinucleotide metabolic process; regulation of nicotinamide adenine dinucleotide metabolism; regulation of oxidized NAD metabolic process
Parent terms: is a regulation of purine nucleotide metabolic process
Regulates: regulates NAD+ metabolic process
Child terms with annotated genes: regulation of 'de novo' NAD biosynthetic process from L-tryptophan (1)
